neutral amino acid transport (GO:0015804)
Danio rerio, FishEnrichr library GO Biological Process GeneRIF Predicted zscore

Set type: genes predicted for the term from their co-expression with genes already linked to it

Genes (85):
- actc2 (actin, alpha, cardiac muscle 2)
- atoh1a (atonal bHLH transcription factor 1a)
- atp1a2a (ATPase Na+/K+ transporting subunit alpha 2a)
- atp2a1 (ATPase sarcoplasmic/endoplasmic reticulum Ca2+ transporting 1)
- atp6v0ca (ATPase H+ transporting V0 subunit ca)
- bace2 (beta-secretase 2)
- cap2 (cyclase associated actin cytoskeleton regulatory protein 2)
- cav3 (caveolin 3)
- cct2 (chaperonin containing TCP1, subunit 2 (beta))
- cdh2 (cadherin 2, type 1, N-cadherin (neuronal))
- cdo1 (cysteine dioxygenase, type I)
- cdon (cell adhesion associated, oncogene regulated)
- chrnd (cholinergic receptor nicotinic delta subunit)
- col18a1a (collagen type XVIII alpha 1 chain a)
- col2a1b (collagen, type II, alpha 1b)
- col4a5 (collagen type IV alpha 5 chain)
- col4a6 (collagen, type IV, alpha 6)
- crb1 (crumbs cell polarity complex component 1)
- dtnba (dystrobrevin, beta a)
- eif3ha (eukaryotic translation initiation factor 3, subunit H, a)
- elovl4b (ELOVL fatty acid elongase 4b)
- fgf10a (fibroblast growth factor 10a)
- fgf10b (fibroblast growth factor 10b)
- frem3 (Fras1 related extracellular matrix 3)
- gfi1aa (growth factor independent 1A transcription repressor a)
- gja4 (gap junction protein alpha 4)
- gli2a (GLI family zinc finger 2a)
- gsk3ba (glycogen synthase kinase 3 beta, genome duplicate a)
- hsp90aa1.1 (heat shock protein 90 alpha family class A member 1, tandem duplicate 1)
- iars1 (isoleucyl-tRNA synthetase 1)
- inhbb (inhibin subunit beta B)
- jam3b (junctional adhesion molecule 3b)
- kcng4b (potassium voltage-gated channel modifier subfamily G member 4b)
- kita (KIT proto-oncogene, receptor tyrosine kinase a)
- ldb3a (LIM domain binding 3a)
- lrrc39 (leucine rich repeat containing 39)
- lzts2a (leucine zipper, putative tumor suppressor 2a)
- mef2ca (myocyte enhancer factor 2ca)
- meis1b (Meis homeobox 1 b)
- mitfa (melanocyte inducing transcription factor a)
- msrb3 (methionine sulfoxide reductase B3)
- mybpc2b (myosin binding protein Cb)
- mylpfa (myosin light chain, phosphorylatable, fast skeletal muscle a)
- myo18aa (myosin XVIIIAa)
- myo6b (myosin VIb)
- neurog1 (neurogenin 1)
- ngs (notochord granular surface)
- nme2a (NME/NM23 nucleoside diphosphate kinase 2a)
- oca2 (oculocutaneous albinism II)
- opn1lw2 (opsin 1 (cone pigments), long-wave-sensitive, 2)
- otol1a (otolin 1a)
- pax2a (paired box 2a)
- pcsk5a (proprotein convertase subtilisin/kexin type 5a)
- pde6c (phosphodiesterase 6C, cGMP-specific, cone, alpha prime)
- pgk1 (phosphoglycerate kinase 1)
- pmela (premelanosome protein a)
- pmelb (premelanosome protein b)
- rapsn (receptor-associated protein of the synapse, 43kD)
- rbm24a (RNA binding motif protein 24a)
- rbp3 (retinol binding protein 3)
- rho (rhodopsin)
- rpl5a (ribosomal protein L5a)
- s100s (S100 calcium binding protein S)
- six1b (SIX homeobox 1b)
- six3b (SIX homeobox 3b)
- six7 (SIX homeobox 7)
- slc17a8 (solute carrier family 17 member 8)
- slc45a2 (solute carrier family 45 member 2)
- slc6a9 (solute carrier family 6 member 9)
- smyd1a (SET and MYND domain containing 1a)
- smyhc1 (slow myosin heavy chain 1)
- sox21a (SRY-box transcription factor 21a)
- stac3 (SH3 and cysteine rich domain 3)
- stra6 (signaling receptor and transporter of retinol STRA6)
- tbx2b (T-box transcription factor 2b)
- tgfb3 (transforming growth factor, beta 3)
- tmod4 (tropomodulin 4 (muscle))
- tnnt2c (troponin T2c, cardiac)
- tnnt3a (troponin T type 3a (skeletal, fast))
- tspan36 (tetraspanin 36)
- unc45b (unc-45 myosin chaperone B)
- ush1c (Usher syndrome 1C)
- vdac2 (voltage-dependent anion channel 2)
- vsx2 (visual system homeobox 2)
- wnt9a (wingless-type MMTV integration site family, member 9A)
